decreased error-free translesion synthesis of cyclobutane pyrimidine dimers
Schizosaccharomyces pombe, PomBase single-locus phenotype annotations

A cell phenotype observed in the vegetative growth phase of the life cycle in which the repair of cyclobutane pyrimidine dimers by error-free translesion synthesis occurs to a lower extent than normal.

Identifier: FYPO:0005324
Synonyms: decreased error-free translesion synthesis across TT-CPD; decreased error-free translesion synthesis of cyclobutane pyrimidine dimers during vegetative growth
Parent terms: is a abnormal error-free translesion synthesis

Genes whose perturbation gives this phenotype (6):
- pcn1 (DNA polymerase delta processivity factor): pcn1-K164R (amino_acid_mutation, Not assayed or wild type, reporter gene assay) PMID:20452294
- kpa1 (DinB-like DNA repair polymerase kappa): kpa1delta (deletion, reporter gene assay) PMID:20453833
- rad8 (ATP-dependent chromatin remodeller/ubiquitin-protein ligase E3 Rad8): rad8delta (deletion, reporter gene assay) PMID:20453833
- eso1 (mitotic cohesin N-acetyltransferase/DNA polymerase eta Eso1 fusion protein): eso1delta (deletion, reporter gene assay) PMID:20453833
- ubc13 (ubiquitin-conjugating enzyme Ubc13): ubc13delta (deletion, reporter gene assay) PMID:20453833
- mms2 (ubiquitin-conjugating enzyme Mms2): mms2delta (deletion, reporter gene assay) PMID:20453833
